# mitochondrial DNA depletion syndrome 4B

Organism: Homo sapiens
Source: Alliance of Genome Resources disease annotations
Evidence codes: IAGP association of genotype and phenotype

A mitochondrial DNA depletion syndrome that is characterized by chronic gastrointestinal dysmotility and pseudoobstruction, cachexia, progressive external ophthalmoplegia, axonal sensory ataxic neuropathy, and muscle weakness, and has material basis in autosomal recessive inheritance of compound heterozygous mutation in the mitochondrial DNA polymerase gamma gene (POLG) on chromosome 15q26.

Associated genes (1):
- POLG (DNA polymerase gamma, catalytic subunit): implicated, IAGP

Identifier: DOID:0080123
Synonyms: mitochondrial DNA depletion syndrome 4B (MNGIE type); mitochondrial neurogastrointestinal encephalopathy syndrome, POLG-related; MNGIE, POLG-related; MTDPS4B
Parent terms: is a autosomal recessive disease; is a Mitochondrial DNA Depletion Syndrome, MNGIE Type
